regulation of chromosome organization
Rattus norvegicus, Gene Ontology annotations

Any process that modulates the frequency, rate or extent of a process involved in the formation, arrangement of constituent parts, or disassembly of a chromosome.

Identifier: GO:0033044
Synonyms: regulation of chromosome organisation
Parent terms: is a regulation of organelle organization
Regulates: regulates chromosome organization
Child terms with annotated genes: regulation of sister chromatid cohesion (20); regulation of telomere maintenance (100); regulation of sister chromatid segregation (72); regulation of chromosome condensation (12); regulation of kinetochore assembly (3); negative regulation of chromosome organization (71); positive regulation of chromosome organization (100)
Aspect: biological process
Evidence codes: IBA biological aspect of ancestor; IEA electronic annotation; ISO sequence orthology

Genes annotated directly (4):
- Wdhd1 (WD repeat and HMG-box DNA binding protein 1): acts upstream of or within, ISO
- Cenpv (centromere protein V): involved in, IBA; IEA; ISO
- Wapl (WAPL cohesin release factor): involved in, IEA
- Fshr (follicle stimulating hormone receptor): acts upstream of or within, ISO

Genes annotated directly: involved in, IEA; ISO (9):
Ino80d, Actr5, Actl6a, Ino80b, Ino80e, Ino80, Nfrkb, Ino80c, Ruvbl2

Genes annotated directly: involved in, ISO (6):
Actr8 Mcrs1 Ruvbl1 Tfpt Uchl5 Yy1

Further genes annotated to more specific terms (185):
Acd, Anapc11, Anapc15, Anapc2, Anapc4, Anapc5, Anapc7, Ankrd66, Apc, Atm, Atr, Atrx, Aurkb, Axin2, Baz1b, Becn1, Birc5, Bub1, Bub1b, C1h11orf98, Ccnb1, Cct2, Cct3, Cct4, Cct5,
Cct6a, Cct7, Cct8, Cdc20, Cdc23, Cdc27, Cdc6, Cdk1, Cdk2, Cdk5rap2, Cenpe, Chfr, Cit, Ctc1, Ctnnb1, Ctps1, Cul3, Dcp2, Ddx11, Dhx36, Dkc1, Dusp1, Dync1li1, Ep300, Ercc1,
Ercc4, Exosc10, Fbxo4, Fbxo5, Fen1, Gch1, Gen1, Gnl3, Gnl3l, Haspin, Hdac8, Hecw2, Hnrnpa1, Hnrnpa2b1, Hnrnpc, Hnrnpd, Hnrnpu, Ik, Kat2b, Kat5, Khdc3, Klf4, Klhl22, Knl1, Kntc1,
Lcmt1, Lig4, Lmna, Macroh2a1, Mad1l1, Mad2l1, Mad2l1bp, Map2k7, Map3k4, Mapk1, Mapk15, Mapk3, Mapkapk5, Mcph1, Mos, Mre11, Myc, Naa10, Nabp2, Naf1, Nat10, Nbn, Ncapd2, Ncapg, Ncaph,
Ndc80, Nek2, Nek6, Nek7, Npb, Nsmce2, Numa1, Nvl, Parn, Parp1, Pif1, Pinx1, Pkib, Plk1, Pml, Pnkp, Pot1, Pot1b, Ppp1r10, Prap1, Prkcq, Prpf4b, Ptges3, Rad21, Rad50,
Rb1, Recql4, Riok2, Rmi2, Rnf4, Rtel1, Senp6, Setmar, Sfpq, Sgo2, Shcbp1l, Sirt1, Sirt6, Ska1, Ska3, Slf1, Slf2, Slx1b, Slx4, Smarca5, Smc2, Smc4, Smc5, Smg1, Smg5,
Smg6, Spdl1, Src, Stn1, Tacc3, Tal1, Tcp1, Ten1, Tent4b, Terc, Terf1, Terf2, Tex14, Tinf2, Tnks, Tnks2, Tp53, Tpr, Trappc12, Trip13, Trir, Ttk, Ube2c, Upf1, Usp44,
Wrap53, Xrcc1, Xrcc3, Xrcc4, Xrcc5, Ylpm1, Zfp207, Zw10, Zwilch, Zwint
